# NKX2-2 (NK2 homeobox 2)

Organism: Homo sapiens
Source: ChEA3 tissue library, all tissues
Content: genes co-expressed with the factor in samples of this tissue

Co-expressed genes (300):
CPE, SCG5, SCGN, TRMT112P3, CHGB, SLC30A8, TM4SF4, UCN3, SCG3, PCSK2, ERO1B, SSR4, TTR, QPCT, GCG, RIN2, NAA20, CTD-2643K12.1, GEMIN2, MTCYBP7, PEMT, INS, FXYD2, G6PC2, PTPRN,
KCNK16, ABCC8, CFC1, ADGRV1, NEUROD1, MOB1B, ZDHHC2, PARM1, TMED4, SCGB2A1, ACVR1C, SLC29A4, CYSTM1, PSMD12P1, MIA2, ENPP2, TSPYL1, CNTN4, ARFGEF3, KCNMB2, ELAPOR1, CYCSP35, RP11-1212A22.4, PPP1R21, GAD2,
TMEM196, DUX4L18, PTPRN2, UBBP3, SLC16A12, PHKG1, PTEN, KRT40, SEC22B, TPD52, RFX6, SLC38A4, PCSK1, FXYD6-FXYD2, SLC7A8, SEC11C, CRYBA2, PALS2, RAB3B, SHISAL2B, HEPACAM2, SCG2, CADPS, AC073135.3, CXXC4,
ELL2, TMEM176B, MAFA, MAP3K9, NKX6-1, CBX6, PRELID3B, PFKFB2, RIMBP2, PAPSS2, UNC80, RNASEK, ADCYAP1, ISL1, FAP, LMO1, SYNGR4, EGR4, CFC1B, CD99, RP11-385J1.3, PLCXD3, IAPP, SAR1B, WNT4,
CIROZ, GSTM3P1, HMGCLL1, RP11-551L14.4, TMEM59, DYNLT3, C1QL2, GPX3, DSN1, EGR1, CYP4V2, PRXL2C, PDX1, CASR, SSTR3, TMED6, SLC2A13, INS-IGF2, GC, RNASEK-C17orf49, SSR1, KCNK3, THAP5, KLHL42, SYT14,
NR0B1, CTR9, TTC8, DEPP1, NBDY, SDK1, LOXHD1, GPR119, DNAJC12, MTMR7, RP11-460G11.2, SEZ6L, RIPPLY2, C1orf174, ACAT1, FNIP1, GSC, ST8SIA3, ERLN, JAKMIP2, BEX1, MRLN, DCX, SLC7A2, PAM,
ARHGAP1, SLC25A34, RGPD5, KCNH6, EDN3, PCDH17, MYO3A, HADH, GCNT4, RRAGD, ABCA5, CFAP107, PRKRIP1, SERTM1, NOL4, FAAH2, CACNB2, TMEM61, AKAIN1, KIRREL2, CPEB4, SLC7A14, CPNE8, HSD17B14, SMIM22,
PCMTD1, CEP126, MCOLN3, LRP11, MBOAT4, REEP3, C2CD4B, MAST3, ALDH1A1, GCK, RCAN3, VWA5B2, RAB33B, MARVELD2, SAMD12, KCNA5, CEP15, PNPO, LIN7C, HOOK1, INO80D, FAM76A, SH2D6, PKDREJ, PAK3,
FOXA2, CACNA1D, CHM, TMEM236, MAFB, GLS, NPTX2, RGS4, ZNF280B, TENT5A, TBC1D24, ZNF835, RFX2, ENPP5, PARVB, AURKA, GAS2, TOR1AIP2, IGIP, FAM161A, GIPR, TMEM33, SYNJ2BP, BDP1, ARX,
C2CD4A, R3HDM2, CHST9, ADRA1D, ADGRG2, GSTO2, EYS, HSPA8P11, LOXL4, DICER1, GCH1, ATP6AP2, MAN1A1, GNAS, FGF12, MLXIPL, TRMT9B, ZNF483, N4BP2L2, CNTN1, ZNF736P9Y, TMX4, BMP5, SH3YL1, ZNF563,
KLHDC1, SYT7, PPY, TUSC3, SLC35G2, MATCAP2, RAB22A, PDK4, SVIP, MNX1, TRIQK, ZKSCAN1, RP11-33B1.1, GLRA1, ARL1, WFS1, UNC79, NPIPA8, CBR4, DNAJC3, ZNF573, LYRM7, A1CF, ST18, USH1C,
BEX2, LMBRD1, WSB2, TTC39A, DNAJC24, DEUP1, MIER1, SPCS1, PER2, CTBS, KCNJ11, TXLNA, ZNF713, KCNJ6, PIGP, PPP1CB, TMOD1, ANXA7, MPC2, SLC41A2, TSPAN7, C10orf95, FAM174B, TVP23B, DPP6
